Pathway: globoside metabolic pathway
Species: Homo sapiens
Database: Rat Genome Database Pathway Ontology annotations
Description: Those metabolic reactions involved in the synthesis, utilization and/or degradation of globosides - glycosphingolipids containing acetylated amino sugars and simple hexoses.
Identifier: PW:0000196
Parent terms: is a glycosphingolipid metabolic pathway
Evidence codes: IEA electronic annotation

Genes annotated directly: IEA from KEGG (14):
GBGT1, HEXA, B3GALNT1, NAGA, A4GALT, ST8SIA1, FUT9, FUT1, ST3GAL2, FUT2, B3GALT5, HEXB, ST3GAL1, GLA
